microcephaly 19, primary, autosomal recessive
Homo sapiens, GenCC gene-disease validity submissions

Identifier: MONDO:0054716

Genes (1):
- COPB2 (coat protein complex I subunit beta 2): limited (autosomal recessive, Ambry Genetics); limited (unknown, Labcorp Genetics (formerly Invitae)) PMID:10191085 PMID:28191890; limited (autosomal recessive, G2P) PMID:29036432
